Organism: Homo sapiens
Source: Enrichr library Rummagene kinases
Set type: gene sets mined from supplementary tables of open-access papers
Resource: https://rummagene.com/

Genes (113):
- LLGL1 (LLGL scribble cell polarity complex component 1)
- RMDN3 (regulator of microtubule dynamics 3)
- POFUT1 (protein O-fucosyltransferase 1)
- CDX1 (caudal type homeobox 1)
- TCF3 (transcription factor 3)
- THRA (thyroid hormone receptor alpha)
- NTRK3 (neurotrophic receptor tyrosine kinase 3)
- RBM19 (RNA binding motif protein 19)
- IFT88 (intraflagellar transport 88)
- VAMP3 (vesicle associated membrane protein 3)
- DCUN1D4 (defective in cullin neddylation 1 domain containing 4)
- PBX2 (PBX homeobox 2)
- ARMC6 (armadillo repeat containing 6)
- INPP5E (inositol polyphosphate-5-phosphatase E)
- PLEK2 (pleckstrin 2)
- CKAP5 (cytoskeleton associated protein 5)
- MTARC2 (mitochondrial amidoxime reducing component 2)
- MYNN (myoneurin)
- RPS11 (ribosomal protein S11)
- FARS2 (phenylalanyl-tRNA synthetase 2, mitochondrial)
- TRPM6 (transient receptor potential cation channel subfamily M member 6)
- PHLPP2 (PH domain and leucine rich repeat protein phosphatase 2)
- IPPK (inositol-pentakisphosphate 2-kinase)
- GPATCH8 (G-patch domain containing 8)
- SLC1A4 (solute carrier family 1 member 4)
- OR2H2 (olfactory receptor family 2 subfamily H member 2)
- AEBP1 (AE binding protein 1)
- STARD8 (StAR related lipid transfer domain containing 8)
- FASTK (Fas activated serine/threonine kinase)
- HSPB6 (heat shock protein family B (small) member 6)
- TBX5 (T-box transcription factor 5)
- TRIM26 (tripartite motif containing 26)
- EMID1 (EMI domain containing 1)
- PCK2 (phosphoenolpyruvate carboxykinase 2, mitochondrial)
- TIMELESS (timeless circadian regulator)
- OXSM (3-oxoacyl-ACP synthase, mitochondrial)
- SUPV3L1 (Suv3 like RNA helicase)
- BEST1 (bestrophin 1)
- PPP1R26 (protein phosphatase 1 regulatory subunit 26)
- TUB (TUB bipartite transcription factor)
- LMBR1L (limb development membrane protein 1 like)
- PYCR1 (pyrroline-5-carboxylate reductase 1)
- RAD1 (RAD1 checkpoint DNA exonuclease)
- MLX (MAX dimerization protein MLX)
- KIAA0586 (KIAA0586)
- ITPKC (inositol-trisphosphate 3-kinase C)
- SCML2 (Scm polycomb group protein like 2)
- PVR (PVR cell adhesion molecule)
- RIN1 (Ras and Rab interactor 1)
- NSMAF (neutral sphingomyelinase activation associated factor)
- MAP3K7 (mitogen-activated protein kinase kinase kinase 7)
- LRRC14 (leucine rich repeat containing 14)
- SECISBP2L (SECIS binding protein 2 like)
- KLK1 (kallikrein 1)
- GLT8D1 (glycosyltransferase 8 domain containing 1)
- PHKA2 (phosphorylase kinase regulatory subunit alpha 2)
- EIF5B (eukaryotic translation initiation factor 5B)
- POU6F1 (POU class 6 homeobox 1)
- PLCG1 (phospholipase C gamma 1)
- WDR70 (WD repeat domain 70)
- AQP6 (aquaporin 6)
- EEIG1 (estrogen-induced osteoclastogenesis regulator 1)
- RPL38 (ribosomal protein L38)
- NUP210 (nucleoporin 210)
- ST3GAL4 (ST3 beta-galactoside alpha-2,3-sialyltransferase 4)
- HEATR1 (HEAT repeat containing 1)
- YJU2B (YJU2 splicing factor homolog B)
- MYBL2 (MYB proto-oncogene like 2)
- NFATC1 (nuclear factor of activated T cells 1)
- FXYD2 (FXYD domain containing ion transport regulator 2)
- HUWE1 (HECT, UBA and WWE domain containing E3 ubiquitin protein ligase 1)
- MAST2 (microtubule associated serine/threonine kinase 2)
- CEMIP2 (cell migration inducing hyaluronidase 2)
- VPS33B (VPS33B late endosome and lysosome associated)
- ABITRAM (actin binding transcription modulator)
- PRUNE1 (prune exopolyphosphatase 1)
- MYO9A (myosin IXA)
- KRT33A (keratin 33A)
- LAMP1 (lysosome associated membrane protein 1)
- GALT (galactose-1-phosphate uridylyltransferase)
- AIMP2 (aminoacyl tRNA synthetase complex interacting multifunctional protein 2)
- MECP2 (methyl-CpG binding protein 2)
- DIMT1 (DIM1 rRNA methyltransferase and ribosome maturation factor)
- MTMR9 (myotubularin related protein 9)
- GLP1R (glucagon like peptide 1 receptor)
- SDHAF1 (succinate dehydrogenase complex assembly factor 1)
- PPIG (peptidylprolyl isomerase G)
- HMGXB3 (HMG-box containing 3)
- COL8A2 (collagen type VIII alpha 2 chain)
- UBAP2 (ubiquitin associated protein 2)
- MAP3K10 (mitogen-activated protein kinase kinase kinase 10)
- WNT10B (Wnt family member 10B)
- ATG4B (autophagy related 4B cysteine peptidase)
- ZC3H13 (zinc finger CCCH-type containing 13)
- PCDH12 (protocadherin 12)
- ZMIZ2 (zinc finger MIZ-type containing 2)
- NIT2 (nitrilase family member 2)
- TRIM45 (tripartite motif containing 45)
- TYW2 (tRNA wybutosine-synthesizing protein 2)
- STEEP1 (STING1 ER exit protein 1)
- MAGT1 (magnesium transporter 1)
- CBFB (core-binding factor subunit beta)
- RAB3IL1 (RAB3A interacting protein like 1)
- PRCP (prolylcarboxypeptidase)
- DYNC1H1 (dynein cytoplasmic 1 heavy chain 1)
- SEL1L (SEL1L adaptor subunit of SYVN1 ubiquitin ligase)
- RRAGA (Ras related GTP binding A)
- C2CD2 (C2 calcium dependent domain containing 2)
- GABRR2 (gamma-aminobutyric acid type A receptor subunit rho2)
- SLAMF8 (SLAM family member 8)
- AVPI1 (arginine vasopressin induced 1)
- ACSL5 (acyl-CoA synthetase long chain family member 5)
- TRIO (trio Rho guanine nucleotide exchange factor)

Gene set: PMC6610624-41598 2019 45989 MOESM3 ESM.xlsx-CD14 Purple-AATK AATK
Study: PMC6610624
